regulation of monocyte chemotaxis (GO:0090025)
Homo sapiens, miEAA, GO Annotations indirect mature

microRNAs (52):
- hsa-miR-548c-3p
- hsa-miR-6513-5p
- hsa-miR-3913-5p
- hsa-miR-628-5p
- hsa-miR-548v
- hsa-miR-6794-3p
- hsa-miR-98-5p
- hsa-miR-10b-3p
- hsa-miR-4330
- hsa-miR-6732-5p
- hsa-miR-143-5p
- hsa-miR-3652
- hsa-miR-221-3p
- hsa-miR-6805-5p
- hsa-miR-6499-3p
- hsa-miR-564
- hsa-miR-3148
- hsa-miR-4430
- hsa-miR-4458
- hsa-miR-6794-5p
- hsa-let-7b-5p
- hsa-let-7d-5p
- hsa-let-7g-5p
- hsa-let-7i-5p
- hsa-miR-4668-5p
- hsa-miR-4643
- hsa-let-7c-5p
- hsa-miR-222-3p
- hsa-miR-4731-3p
- hsa-miR-4716-3p
- hsa-miR-3122
- hsa-miR-450a-1-3p
- hsa-miR-3135b
- hsa-miR-5693
- hsa-let-7e-5p
- hsa-miR-5698
- hsa-miR-891a-3p
- hsa-let-7a-5p
- hsa-miR-625-5p
- hsa-miR-466
- hsa-miR-4278
- hsa-let-7f-5p
- hsa-miR-504-3p
- hsa-miR-4801
- hsa-miR-1304-3p
- hsa-miR-32-3p
- hsa-miR-4639-3p
- hsa-miR-205-5p
- hsa-miR-122-5p
- hsa-miR-4500
- hsa-miR-187-5p
- hsa-miR-4789-3p
